Transcription factor: TPRX1 (tetrapeptide repeat homeobox 1)
Species: Homo sapiens
Database: ChEA3 tissue library, hematopoietic
Content: genes co-expressed with the factor in samples of this tissue

Co-expressed genes (300):
AC013268.4, AC007064.29, NPAP1P7, RP11-803A13.1, RP11-1166P10.7, VN1R5, RP1-298M8.1, RP11-136I13.1, HNF4GP1, SLC25A36P1, OR52L2P, OR5V1, ZBTB3, MRGPRX2, RP11-56H16.1, LIAT1, RP5-965K10.3, EXOSC2, RAD54L, RP3-407E4.2, TAF1C, TRGJP2, CSNK1A1, TYSND1, CDC42EP3P1,
HMGB3P8, TRIQK, BTF3P7, ATP13A4, MED11, MILR1, ANP32CP, B3GNTL1P2, H3P38, AC112229.6, SDCCAG8, CEACAM5, TRGJP1, TSPAN10, CROT, RP4-744I24.4, RP5-1163L11.2, FKBP4P7, ZNF207, TRIM43B, ZFX, MYOD1, RPS20P2, ZNF281, ZMYM3,
ARL2BPP6, ADAMTS7P4, AC008694.2, DPH3, GPX1P2, PGAM5P1, TMEM220, GSG1, AC243687.1, RP11-43D4.2, RNF212B, THEM6, ZNF843, PRELID3BP5, PCDHGA5, CIMIP5, SHE, DNAH7, MCMDC2, RP11-291L19.1, TBC1D10A, HAMP, SLC9B1, GTF2IP3, KLB,
SLC60A2, OTUD6A, TMF1, CES4A, EEF1DP6, RPS4Y2, GYG2P1, RP11-341N2.5, MOBP, HSD17B13, RP11-240B13.2, GGT6, FBLIM1, PLA2G2C, RP13-198D9.4, FITM2, CCDC27, PLEKHM1, TCF23, ONECUT3, ABCA17P, PKD2L2, TAMM41, PIGR, TUBA4B,
OR14A16, SLC30A2, GSTCD, CD209, OR5H14, TOGARAM2, MAS1, MYO15A, DACT3, SIM2, RPL7P6, MYH7B, AL353898.1, RP3-492P14.2, CCDC38, AC016712.1, TRIM65, RASSF2, ZBTB8B, ANKDD1A, RP1-223H12.5, SCIN, NOS2P3, OLFML1, FBXW4,
RAB11AP1, RPL12P8, CTA-242H14.1, IQANK1, CROCCP5, PRELID3A, AC005154.7, ERVW-2, RP11-355O1.7, PRR11, NXPE3, RP11-388M20.7, PRR27, FAM227A, PKHD1L1, ERC1, KIAA1958, RP11-617J18.1, RPSAP38, ZNF581, RPP40, HAP1, TMEM130, SVOP, TXNDC17,
RPL30P4, FAM74A4, PHLDA2, RPL7P9, MSTN, ZNF793, RP11-40H19.1, MYO5A, KANK1, ZDHHC12, SULT2A1, CYP3A43, CSTL1, ADAM29, MAGI2, CTNNB1, GPX2, MTND2P29, AC004980.9, ITGA9, SLC28A2, KCNA7, TYRO3, AC073065.3, ARHGEF4,
LGI1, PCDHGB6, CA5A, TGM6, ODAPH, RTN3, ASGR1, SYNPO2L, CATSPER2P1, UPB1, RFTN2, COL28A1, RP11-382D8.5, ODCP, HEXD, SLC67A2, CLDN3, MRLN, RPS3AP26, PCDHA10, C2orf80, RP11-597G23.1, ELOCP33, MOGAT3, B3GALT1,
FLJ42102, RPL36P16, SCRG1, GALR1, PCDHA9, SLC47A1, PCDHGB8P, ZFP42, CA6, KLHL33, DSG3, DEPDC4, TACC2, UBOX5, MPLKIP, PCDHB1, SS18L2P1, PPIAP15, RSPH10B2, TRHDE, PMCHL1, GRM4, RIMS2, CYP4F11, LYPD5,
AC019050.1, GTF2IRD2, TUBA8, CTD-2026D20.3, P2RX5-TAX1BP3, RPL23AP2, SLC25A16, DENND2A, CNGB1, MOCS3, USE1, CELA3B, ARHGDIG, PLPP2, PRKD1, RPL23AP41, ADRA1A, NFASC, UGT8, ARHGAP8, ERN2, CFTR, CHST6, RP11-16F15.2, RPS3AP5,
SNX2, SPA17P1, GALNT16, DMBT1L1, FBXO27, LYRM4, MISP, STMND1, SAMD5, PRORY, DNAJC18, CEP126, NPFFR1, AC073465.3, COX6B2, KCNK3, CCDC40, PCDHB11, GJC1, KIR3DX1, ZFP82, ZNF382, SLC25A42, A2ML1, RP11-45D17.1,
YWHAQP5, TMEM139, FRMPD3, MLPH, DENND2C, RSPH10B, EPHA10, CTD-2325A15.3, ACTR3C, ANKRD30B, CTD-2192J16.15, ZNF200, RND1, MAST1, SSTR2, PAFAH1B2, AC005176.2, TTC16, DNAJC5B, SLC22A11, MCOLN2, CARM1LP, C3orf70, RPL15P3, HES2
